Organism: Caenorhabditis elegans
Source: Alliance of Genome Resources curated wild-type expression

Genes expressed here (3):
- elt-6 (Transcription factor elt-6): (Nematoda Life Stage, in situ reporter) PMID:11532911
- egl-18 (Putative transcription factor egl-18): (Nematoda Life Stage, in situ reporter) PMID:11532911
- hlh-2 (Helix-loop-helix protein hlh-2): (Nematoda Life Stage, immunohistochemistry) PMID:9187144

Structure: ABarpaapa
embryonic cell
Identifier: WBbt:0005844
Parent terms: is a embryonic cell
